Organism: Homo sapiens
Source: Enrichr library Orphanet Augmented 2021
Set type: genes associated with a disease
Resource: http://www.orphadata.org/

Genes (104):
ABCA2, ACAP3, AGAP3, AJM1, AKT1, ANKRD52, AP2A1, AP3D1, ARFGAP1, ARHGDIA, ATN1, ATP13A1, ATP13A2, BAG6, BTBD2, CEP131, CIC, CIZ1, CLCN7, CLUH, CPSF1, DAPK3, DCTN1, DEAF1, DVL1,
ERF, EVI5L, FAAP100, FBXL19, FLII, FZR1, GIT1, GNB2, HGS, HSF1, INPPL1, INTS1, IQSEC2, IRF2BP1, KIFC2, KLC2, LLGL1, LRFN4, LZTR1, MAP1S, MAP2K2, MAP3K10, MAP7D1, MINK1, MLLT1,
MTA1, NACC1, NCOR2, NELFB, NEURL4, NSMF, PACS2, PCNX3, PIGQ, PIP5K1C, PKD1, PKD1P1, PLEC, PLEKHM2, PNPLA6, POLRMT, PRKCSH, PRR12, PRRC2A, PTOV1, PTPN23, RAB40C, RABL6, RAI1, REXO1,
RPS6KA4, SBF1, SCAF1, SCRIB, SCYL1, SF3A2, SH3GL1, STRN4, TAOK2, TBC1D10B, TBC1D9B, TELO2, TMEM184B, TMEM259, TMEM94, TNRC18, TRAF7, TSC2, UPF1, WDR24, WIZ, ZBTB45, ZDHHC8, ZNF358, ZNF598,
ZNF628, ZNF768, ZNF777, ZNF865

Gene set: Smith-Magenis syndrome ORPHA:819
